Relations of Homo sapiens KRTAP5-7 in curated interaction databases, through Pathway Commons

KRTAP5-7 interacts with ADAMTSL3 (IntAct/BioGRID) [PMID 32296183]; ADAMTSL4 (IntAct/BioGRID) [PMID 32296183]; CARD9 (IntAct/BioGRID) [PMID 32296183]; CD300LG (IntAct/BioGRID) [PMID 32296183]; COL8A1 (IntAct/BioGRID) [PMID 32296183]; CRCT1 (IntAct/BioGRID) [PMID 32296183]; CREB5 (IntAct/BioGRID) [PMID 32296183]; CRY2 (IntAct/BioGRID) [PMID 32296183]; CYSRT1 (IntAct/BioGRID) [PMID 32296183]; DMRT3 (IntAct/BioGRID) [PMID 32296183]; DOCK2 (IntAct/BioGRID) [PMID 32296183]; FAM161A (IntAct/BioGRID) [PMID 32296183]; GUCD1 (IntAct/BioGRID) [PMID 32296183]; HHEX (IntAct/BioGRID) [PMID 32296183]; HOXB9 (IntAct/BioGRID) [PMID 32296183]; IGFBP6 (IntAct/BioGRID) [PMID 32296183]; IGSF8 (IntAct/BioGRID) [PMID 32296183]; IL2RG (IntAct/BioGRID) [PMID 32296183]; ITGB5 (IntAct/BioGRID) [PMID 32296183]; KPRP (IntAct/BioGRID) [PMID 32296183]; KRTAP10-1 (BioGRID) [PMID 32296183]; KRTAP10-10 (IntAct/BioGRID) [PMID 32296183]; KRTAP4-2 (IntAct/BioGRID) [PMID 32296183]; KRTAP4-4 (IntAct/BioGRID) [PMID 32296183]; KRTAP5-11 (IntAct/BioGRID) [PMID 32296183].
KRTAP5-7 interacts with KRTAP5-2 (IntAct/BioGRID) [PMID 32296183]; KRTAP5-6 (IntAct/BioGRID) [PMID 32296183]; KRTAP9-2 (IntAct/BioGRID) [PMID 32296183]; LCE1A (IntAct/BioGRID) [PMID 32296183]; LCE1B (IntAct/BioGRID) [PMID 32296183]; LCE1E (IntAct/BioGRID) [PMID 32296183]; LCE2B (IntAct/BioGRID) [PMID 32296183]; LCE2C (IntAct/BioGRID) [PMID 32296183]; LCE2D (IntAct/BioGRID) [PMID 32296183]; LCE3A (IntAct/BioGRID) [PMID 32296183]; LCE3B (IntAct/BioGRID) [PMID 32296183]; LCE3D (IntAct/BioGRID) [PMID 32296183]; LCE3E (IntAct/BioGRID) [PMID 32296183]; LCE4A (IntAct/BioGRID) [PMID 32296183]; MACO1 (IntAct/BioGRID) [PMID 32296183]; MAPKBP1 (IntAct/BioGRID) [PMID 32296183]; MRGBP (IntAct/BioGRID) [PMID 32296183]; MXI1 (IntAct/BioGRID) [PMID 32296183]; MYOM1 (IntAct/BioGRID) [PMID 32296183]; PHLDA1 (BioGRID) [PMID 32296183]; PTPMT1 (IntAct/BioGRID) [PMID 32296183]; RAMP3 (IntAct/BioGRID) [PMID 32296183]; SAMD11 (IntAct/BioGRID) [PMID 32296183]; SCARF1 (IntAct/BioGRID) [PMID 32296183]; SDC3 (BioGRID) [PMID 32296183].
KRTAP5-7 interacts with SHFL (IntAct/BioGRID) [PMID 32296183]; SLC39A7 (IntAct/BioGRID) [PMID 32296183]; SPATA3 (BioGRID) [PMID 32296183]; TRIM42 (IntAct/BioGRID) [PMID 32296183]; UXT (IntAct/BioGRID) [PMID 32296183]; WNT11 (IntAct/BioGRID) [PMID 32296183]; ZNF330 (IntAct/BioGRID) [PMID 32296183]; ZNF440 (IntAct/BioGRID) [PMID 32296183]; ZNF479 (IntAct/BioGRID) [PMID 32296183]; ZNF587 (IntAct/BioGRID) [PMID 32296183]; ZNF613 (IntAct/BioGRID) [PMID 32296183].